Organism: Saccharomyces cerevisiae S288C
Source: Saccharomyces Genome Database phenotype annotations

Genes whose perturbation gives this phenotype (1):
- RNR4 (ribonucleotide-diphosphate reductase subunit RNR4): null, classical genetics, 3- to 4-fold higher sensitivity PMID:18273813

Phenotype: resistance to chemicals: decreased (tin(II) chloride)
Parent terms: is a resistance to chemicals: decreased
